Organism: Rattus norvegicus
Source: Rat Genome Database disease ontology annotations
Evidence codes: ISO sequence orthology

Genes annotated directly (1):
- Rac2 (Rac family small GTPase 2): ISO from OMIM; ISO from ClinVar PMID:25741868

Disease: immunodeficiency 73c with defective neutrophil chemotaxis and hypogammaglobulinemia
A combined immunodeficiency characterized by onset of recurrent infection in early childhood, impaired neutrophil chemotaxis, decreased B cells, hypogammaglobulinemia, and other variable features that has material basis in homozygous or compound heterozygous mutation in the RAC2 gene on chromosome 22q12.
Identifier: DOID:0112062
Synonyms: IMD73C; immunodeficiency 73C
Parent terms: is a autosomal recessive disease; is a combined immunodeficiency
